Gene set: BICR16
Species: Homo sapiens
Database: Harmonizome dataset DepMap CRISPR Gene Dependency
Description: cell line derived from upper_aerodigestive_tract (Cancer Cell Line Encyclopedia)
Link: https://depmap.org/portal/cell_line/ACH-000503
Set type: cell line
Association: gene-cell line associations by sensitivity of cell line to gene knockdown
Measurement: relative cell proliferation

Genes (999):
FAM199X, TAFA2, MGST3, CCDC136, NAP1L3, MTMR12, ACTG2, GRIP1, P2RY12, SLC39A5, SLCO1B3, LVRN, FAM78B, SACK1F, CNTN2, FAM81A, TMEM72, STPG1, ZNF195, SLC12A8, RPA4, STMP1, SLC6A14, C9orf50, PCK2,
CFAP69, TRMO, DEFB112, KATNA1, HSD17B8, OR51V1, DEFB127, MYH14, CST1, NSUN6, HLF, HOMEZ, PBOV1, RAB3IP, SFT2D2, ADPGK, PSME3IP1, CTF1, PNPLA6, APOBEC3B, DNAJB2, ZCCHC12, COL5A2, CHRNA1, LRRC10B,
PNMT, HAAO, FAM217B, GCNA, GAD1, PLA2G4D, PCDHB11, UMODL1, TMOD2, PPP1R3G, SCN7A, LRRC66, RAB12, TUBAL3, HACL2, CXCL14, RASSF6, CD160, METTL27, TDRD5, DSP, SLC27A6, DSCAM, CD302, FCAR,
ST8SIA5, TSHZ1, UGT8, IFT25, CCDC150, PIRT, EAF2, ZNF837, CTSC, IL4R, EPS15, NIPAL4, SERPINB7, MAGIX, SYNJ1, FAM219B, ALMS1, MAP3K3, PPP1R12B, BAAT, ANTXR2, C1orf174, CFHR2, RNF125, C12orf60,
CCDC8, ASB9, MYL2, OR5A2, CD248, CTSL, SFI1, SCP2D1, TXLNB, TMEM182, UCP2, SLC35E1, TTC28, PPP1R1C, DCAF8L2, NHERF1, TENT5D, MGME1, AHSP, BPNT2, KCNG3, CEP112, MYBPC3, NEMF, DNAJC10,
LINGO3, CD300LD, PRELID2, DCT, SERTAD4, STRN3, CDC42EP5, SCNN1A, SERINC3, SSH1, ABCB11, CDKL5, TM9SF2, PON3, OR5M10, ZNF229, TMED4, RFX6, CHN2, KLHL3, LRRC1, LRRC8E, LNPK, DTD2, CACNA1A,
ERCC5, ZFYVE19, BPGM, NPAS3, LDLRAD1, HOXD9, ITGA1, EIF1B, CYP2U1, PACRG, PAK3, GCSAML, OR10J1, RHEBL1, UTF1, VRTN, MS4A6A, CARMIL1, VIT, DNAH7, C1orf35, ZNF17, NR0B1, SVOPL, CCIN,
WNT9A, TEX14, CRYBB2, CELF1, IGSF10, RAB2B, PGBD4, FUT4, P2RY13, RESF1, FAM162B, NFKBID, ZNG1A, GORASP2, SMIM12, ABCA7, SPMIP3, KCNA3, DTNBP1, INPP5E, RYR2, HAVCR2, C19orf44, NHLRC3, KCNJ11,
DNAJC5G, ITPRID2, C2orf15, ANKRD24, KPNA5, OR4K13, PPP1R3C, LCA5, CCDC182, PEBP4, B3GALT6, HFE, SELP, MAB21L2, MYOZ3, ABTB3, PRKCH, RALGAPA1, FICD, SH3TC1, MAD1L1, KDR, CD69, EMX2, TMPO,
SLC4A1AP, ACO1, FGF23, NR4A3, TJP3, SP9, ULK2, RGN, TMEFF2, DNAL1, LRP1B, MYO18B, SETD6, TOX3, TAS2R9, LAMC3, GRHPR, C22orf39, GJA5, GABRA5, TMEM101, STRN4, CCDC198, E2F4, CFAP263,
ATP1A2, SULT6B1, POU5F1, CILK1, CCR10, HYAL4, OR51T1, HNRNPDL, IL31RA, ANKRD2, SWSAP1, DNAJB5, JOSD1, CAPN1, CREB5, NR2F6, TAFA5, TENT4B, AHSG, DSG1, MFSD1, PGM5, PID1, PRDX4, ATP1B4,
RIMS4, TOR3A, BOC, PHPT1, SIGLEC7, OR13C3, UBFD1, BCL6B, C9orf85, YLPM1, RORB, DEFB118, WHAMM, MEIS1, IP6K3, TMEM202, NRG3, RNF11, CCDC15, ZFYVE16, ADCY10, PTPRZ1, VMAC, FNDC10, SYNGR2,
SLC37A1, CCL4, KRT40, CNTFR, CABLES2, GUF1, MYO5C, ORMDL1, GDF15, ZNF841, RGCC, TEKT1, STYXL2, TKFC, C11orf86, MMEL1, CHD6, HIBADH, C2CD2, NLRP6, TOMM40L, LAMB3, PRDM8, EPB42, PLXDC1,
CISD1, ZNF594, RAB11FIP2, KIF19, SOX2, ADGRB3, KRTAP19-1, ZNF8, SDCBP, OR6S1, SELENON, IFT70A, C18orf63, IRX4, NAAA, GABARAPL2, STXBP4, MANSC1, TMEM38A, SNORC, TMEM229A, TP53INP1, HCAR1, PCBP4, UGGT2,
KALRN, DPPA4, LYVE1, SNAI2, CD101, SLITRK5, EDDM3B, RUNDC1, GSPT2, ZDHHC20, ZNF727, DUOX2, FAHD1, ADH7, GSX1, FAM187B, CACNA1G, CRISP1, APLF, PAX4, EFNA3, ITSN1, GAS2L1, TBC1D32, FHL1,
TGFBR3L, NUAK1, GDF2, TMEM186, HSPA12A, SLITRK6, KLHL13, FGD4, GPR15, GPX8, DLG4, PCDHGC4, SPINDOC, FUT2, FCER1G, OR5F1, ATRAID, FOXN4, POU2F1, ATG2A, C2orf76, CISH, IRF5, RERE, TMT1A,
ITGA6, MMRN1, TM2D2, SLC22A6, SPOCD1, CRB2, SRGAP1, AIF1L, TMEM63A, CFAP47, MIF4GD, LMNB1, ZFHX4, HFM1, PCYT1B, CNNM3, KLHL42, FAM20B, B3GALT1, CD274, EMID1, RTL10, RNF169, GMPR, CCDC125,
RNASEH1, CSNK1G2, TBC1D2B, CYP2J2, SLC25A18, SH3BP1, SERAC1, NOD2, OLFML2B, GNG2, KRT34, SERPINE1, ABHD6, RASGRF1, PHF14, FAM117B, P2RX7, JKAMP, CPT1B, CCDC117, FBXO41, NPHP1, ATP13A2, HOXA5, FCGRT,
GPR87, SSR2, PITX3, CAP2, HPSE, SGTA, CNEP1R1, CRISPLD1, STRADB, UNC5C, XKR4, TBC1D30, GIPC3, GPR82, KRTAP21-2, ADGRE2, PI4K2B, B4GALT3, MAP4, SPTB, CABP7, CFAP157, PLA1A, BDKRB1, KRT12,
SGMS2, CDC50B, DMRT1, UBQLN2, ZSCAN18, DCAF8, IGF1, LETMD1, CCDC178, OPN1LW, THOP1, UPP2, BTBD10, FAM120B, BCL7B, SACK1H, PRM1, TRMT10B, ZDHHC8, OTOP2, SLC22A2, MFN1, ADAMTS18, EEA1, SLC36A3,
CERKL, KRTAP1-1, ATOSA, DUSP14, CRX, WNT16, VSX1, ABCA5, ERICH3, GNAO1, ZKSCAN3, EFEMP1, CNNM2, LDOC1, DNAAF6, SLC19A3, EML6, DEPDC1B, LRRC38, RFXAP, AP5B1, P2RY10, GDI1, TPPP2, CHFR,
PRKD3, MIPOL1, EXOC3L2, KRT74, YBX3, PDGFRB, MMP11, CEP250, ZNF449, XRCC1, UBD, HOPX, OR5D16, HEY2, RAB27A, MDH1B, FUNDC1, SVEP1, COL16A1, TBC1D12, GRID2, ANKRD46, RABEP2, GOLGA8M, SLC30A7,
CCDC181, NME7, COPS7A, P2RX3, HYI, PCDHB14, FSCN1, UGCG, POU3F3, TAPT1, MFSD12, SLC25A1, GDPD4, ACSM3, FIMP1, CHCHD10, S100A14, RAB33A, KLHDC10, ANKRD65, WDR76, DNAJC5B, FAM110B, DOK4, ALKAL1,
FGFR1OP2, SNAP29, BCO2, PROK2, STK3, HMCN1, PSEN1, ZFAND2A, MEP1B, POLI, SEPTIN10, SAA4, SLMAP, DDAH1, CDK5, LAMC1, DESI2, FBXO34, PIP4P1, RLIG1, PHF11, HLA-G, TNN, ARMC10, VSTM2A,
BCAS3, SLC35A4, BARHL1, TNFRSF14, PDIA4, OR52K2, EXT1, DDB2, HLA-F, MGAT5, EZH1, POLQ, PANK1, ACER2, PCDHGC5, CDH19, INPP5J, ARHGEF10, TEKT2, IYD, ABAT, CHD9, SIGLEC11, OSBPL11, TMPRSS11A,
MADD, HES5, RAX2, DSE, GRAMD1C, ITM2B, SYCP3, ZPBP2, GNMT, SORBS1, CDCA7, KRTAP13-4, NUDT15, DCUN1D1, NUDT2, MIEF2, STOX2, SLC35F3, MAP10, NELL2, WDR35, ABCA10, ERI1, CD200R1, CLINT1,
CHRNA9, MAP3K20, KRT27, TGM1, FBXO3, MARCHF7, PAK6, SRGAP3, ZC3HAV1L, WNT11, PPFIA2, ZNF101, ELOVL1, CATSPERG, APH1A, DNAJC25, USP24, SHOX2, SHCBP1L, ZNF510, CHRNB4, MIEN1, KRTAP22-1, ZNF184, STKLD1,
SSUH2, TM4SF4, SEC22C, CTDSPL2, PAK1, C3orf52, NXPH2, UBAP1L, REG1A, ZFYVE1, CNTROB, CD200, ERBB3, SSTR4, CCER1, NFE2L2, BZW2, GIGYF2, ANXA8, MANEAL, EPHA6, OTUB1, HIF1A, SMTN, ZNF600,
CNOT6L, USP44, MMP2, QDPR, KAZALD1, KIF2C, ST6GALNAC4, DUS4L, EIF4ENIF1, MAP6D1, OR4F6, CRACD, FIBIN, POGLUT3, CELA3A, HDLBP, TAS2R31, CIMAP1C, UBE2K, PLIN4, PTGER1, EDN2, FAM194C, NKG7, CCR3,
PURG, FOXL2NB, INTU, FBXW10B, ZNF540, NRN1, DXO, ZNF697, ZNF770, MATN4, FGF9, ATP4A, DGKH, RAC3, B3GALT2, RBM33, AKAP11, ASGR2, COBL, ALAS2, XAGE3, RIDA, TBC1D14, HOXC10, ESRRB,
KIF9, SYN1, UPK1B, KMT5B, NUDT22, NUMBL, OR10Z1, KIAA1210, RBBP7, OR6C70, SFTPB, CCNO, CSHL1, XIRP2, STUB1, GADL1, PRR7, SH3GLB1, USP54, HYAL2, DPYD, ZC3H12B, RBMXL3, SUB1, LIN7B,
SLC17A1, CHADL, FOXO3B, GZMA, APIP, ITIH3, SNX3, TOM1L1, AP4M1, AGFG2, TSGA13, ODAM, MINPP1, GNAT1, LRRC58, GOLGB1, CRMP1, GJA9, PREP, SLC13A3, GAS1, INPP4A, THUMPD2, TAS2R30, BIRC2,
ENDOD1, SERPINB4, RFX8, TRAPPC3L, ITGA11, PJVK, C1orf94, UBE2A, PPP4R3B, NFKBIA, OR4K2, NEURL2, ZFP69, EID2, OR4D2, HYDIN, NFIC, KRT32, ZNF69, YTHDF2, FOXP4, ISM1, HOXD13, GLS2, OR10A4,
NECTIN2, IRX1, HIF3A, GC, RSPH1, MOB3C, UBE2E2, TMC5, SNX22, HOXB6, RAB5A, SERINC5, ZNF44, REEP1, LIPN, THBS4, CCR4, TMEM59, TEPSIN, GPR83, PIGH, ERBB2, SH3BGR, LUC7L2, SMIM5,
LEPROT, LRRK2, STX8, GPR78, DHRS4, RIPK2, PRG4, KCNAB3, LIN9, SNX32, TRIM67, VSIG8, MYO1F, TOX4, ADGRG6, ZNF658, PRSS58, ADGRD1, PIR, DAAM1, LYZL6, SPSB4, MRPS30, ACSBG2, TRPV1,
DYRK3, RAB23, GEM, ATF7IP2, NAF1, NES, SLC35B3, TRABD2B, MIB1, TMEM33, FBXL22, IGLL5, SOS2, CCDC85C, LST1, ME3, SLC39A8, SMURF2, DDX1, ME1, SHC1, NCF2, NUDT16L1, VAV3, DPCD,
ARPC5, BAZ1A, KRT5, TGOLN2, SH2D1B, PTGER3, SLC8B1, RBM6, LRRC70, GPR27, ZNF680, PTPRG, ARFIP2, FMOD, CRISP3, SHLD2, IL17RD, KY, APOOL, UBXN6, PANX2, HILPDA, ERVFRD-1, SEPTIN4, CENPX,
CLDN22, ATP5MC1, RDM1, RBM5, IFI16, PTPRM, PLA2G6, PRNP, TAMALIN, TOM1, ABHD14B, TIAM2, TRPV3, AKR1C2, ETFRF1, CERCAM, CPPED1, SYBU, CCDC137, ZPBP, TDG, SCYL3, RPS6KC1, UBE2L6, RGS5,
TXNDC12, RGS4, ADAMTS14, ATP13A1, HOXD11, CR2, OR1D5, H1-8, GRHL2, PLCB2, SSTR1, HSD17B11, TAS2R38, CCDC71L, GPR37L1, CXCR1, PPIL3, KLF3, PACS2, PCBD2, NFATC2IP, PBRM1, SELENOH, CASP1, CCDC51,
PADI1, KRTAP4-4, KRTAP10-3, C19orf38, KLRC4, ZDBF2, STK17A, ADH4, CD226, RARB, FBN2, FIBCD1, SKIDA1, ACSM6, CLCN1, CCDC12, TESC, BABAM1, OR13H1, GSC, ALG10B, SLC52A3, CDKL3, MRM1
